Organism: Homo sapiens
Source: Rat Genome Database disease ontology annotations
Evidence codes: IAGP association of genotype and phenotype

Genes annotated directly (1):
- RAC3 (Rac family small GTPase 3): IAGP from ClinVar; IAGP from OMIM; IAGP from ClinVar PMID:25741868

Disease: Neurodevelopmental Disorder with Structural Brain Anomalies and Dysmorphic Facies
Identifier: DOID:9002267
Synonyms: NEDBAF; RAC3-RELATED CONDITION; RAC3-RELATED DISORDER
Parent terms: is a Facies; is a Neurodevelopmental Disorders
